# TG(14:1(9Z)/22:2(13Z,16Z)/22:5(7Z,10Z,13Z,16Z,19Z))

Organism: Homo sapiens
Source: Harmonizome dataset HMDB Metabolites of Enzymes
Set type: metabolite
Association: protein-metabolite associations by manual literature curation
Measurement: association by literature curation

Genes (34):
APOA1, APOA4, APOA5, APOB, APOC3, APOE, CD36, CEL, CES1, CETP, CPT1A, CPT1B, CPT2, DGAT1, DGAT2, LIPA, LIPC, LIPE, LIPF, LIPG, LPL, MGLL, MOGAT1, MOGAT2, MOGAT3,
MTTP, P4HB, PLB1, PNLIP, PNLIPRP1, PNLIPRP2, PNPLA3, PNPLA4, SLC27A1

Link: http://www.hmdb.ca/metabolites/HMDB48204
